# GSK-J2

Organism: Homo sapiens
Source: Probes & Drugs

Targets (5):
- KDM2B (lysine demethylase 2B): biochemical pActivity 5.08
- KDM4C (lysine demethylase 4C): biochemical pActivity 4.1
- KDM5B (lysine demethylase 5B): biochemical pActivity 4.48
- KDM6B (lysine demethylase 6B): biochemical pActivity 4.31
- PHF8 (PHD finger protein 8): biochemical pActivity 4.77
